# Elevated expression in Thymocytes (cell type)

Organism: Homo sapiens
Source: Human Protein Atlas

Genes (340):
- ABCB1: (cell type enhanced, 162.6 nCPM)
- ABHD12B: (cell type enhanced, 29.6 nCPM)
- ABTB3: (cell type enhanced, 309.1 nCPM)
- ACER1: (cell type enhanced, 31.3 nCPM)
- ACOT12: (cell type enhanced, 66.1 nCPM)
- ACY3: (cell type enhanced, 25.4 nCPM)
- ADGRG5: (cell type enhanced, 71.1 nCPM)
- AFF3: (cell type enhanced, 1364.4 nCPM)
- AGPS: (cell type enhanced, 281.2 nCPM)
- AKNA: (cell type enhanced, 171.1 nCPM)
- AMZ1: (cell type enhanced, 77.1 nCPM)
- ANKRD28: (cell type enhanced, 903.7 nCPM)
- ANKRD44: (cell type enhanced, 893.5 nCPM)
- APOBEC3H: (cell type enhanced, 5.1 nCPM)
- AREG: (cell type enhanced, 1815.0 nCPM)
- ARHGAP25: (cell type enhanced, 303.2 nCPM)
- ARHGAP4: (cell type enhanced, 43.2 nCPM)
- ARHGEF18: (cell type enhanced, 626.7 nCPM)
- ARHGEF6: (cell type enhanced, 112.6 nCPM)
- ARMH1: (cell type enhanced, 87.2 nCPM)
- ARPP21: (cell type enhanced, 217.7 nCPM)
- ARRDC5: (cell type enhanced, 30.5 nCPM)
- ASMT: (cell type enhanced, 2.5 nCPM)
- ASTL: (cell type enhanced, 28.8 nCPM)
- ATG10: (cell type enhanced, 431.9 nCPM)
- ATP8B4: (cell type enhanced, 525.1 nCPM)
- B4GALT6: (cell type enhanced, 129.6 nCPM)
- BAALC: (cell type enhanced, 227.0 nCPM)
- BACH2: (cell type enhanced, 669.9 nCPM)
- BAHCC1: (cell type enhanced, 94.9 nCPM)
- BCL11A: (cell type enhanced, 210.9 nCPM)
- BCL11B: (cell type enhanced, 246.5 nCPM)
- BEND4: (cell type enhanced, 10.2 nCPM)
- BMF: (cell type enhanced, 20.3 nCPM)
- BTLA: (cell type enhanced, 10.2 nCPM)
- CALN1: (cell type enhanced, 239.7 nCPM)
- CAMK4: (cell type enhanced, 175.3 nCPM)
- CARD11: (cell type enhanced, 194.8 nCPM)
- CARMIL2: (cell type enhanced, 8.5 nCPM)
- CASP8: (cell type enhanced, 205.0 nCPM)
- CBFA2T3: (cell type enhanced, 73.7 nCPM)
- CBX2: (cell type enhanced, 9.3 nCPM)
- CCDC141: (cell type enhanced, 74.5 nCPM)
- CCDC69: (cell type enhanced, 122.0 nCPM)
- CCL1: (group enriched, 1.7 nCPM)
- CCND3: (cell type enhanced, 790.2 nCPM)
- CCR9: (cell type enhanced, 31.3 nCPM)
- CD109: (cell type enhanced, 139.7 nCPM)
- CD244: (cell type enhanced, 27.1 nCPM)
- CD28: (group enriched, 50.8 nCPM)
- CD300A: (cell type enhanced, 33.9 nCPM)
- CD38: (cell type enhanced, 143.1 nCPM)
- CD3E: (cell type enhanced, 83.8 nCPM)
- CD53 (CD53 molecule): (cell type enhanced, 326.9 nCPM)
- CD7: (group enriched, 372.7 nCPM)
- CD72: (cell type enhanced, 29.6 nCPM)
- CD96: (cell type enhanced, 582.7 nCPM)
- CD99: (cell type enhanced, 874.0 nCPM)
- CDK6: (cell type enhanced, 1313.6 nCPM)
- CELA1: (cell type enhanced, 1.7 nCPM)
- CERKL: (cell type enhanced, 69.4 nCPM)
- CHST11: (cell type enhanced, 858.8 nCPM)
- CIITA: (cell type enhanced, 72.8 nCPM)
- CLEC2D: (cell type enhanced, 165.2 nCPM)
- CLNK: (cell type enhanced, 211.7 nCPM)
- CNR2: (group enriched, 93.2 nCPM)
- COL24A1: (cell type enhanced, 343.0 nCPM)
- CPNE7 (copine 7): (cell type enhanced, 16.9 nCPM)
- CRTAM: (cell type enhanced, 21.2 nCPM)
- CRYBA1: (cell type enhanced, 5.1 nCPM)
- CRYGD: (cell type enhanced, 2.5 nCPM)
- CTHRC1: (cell type enhanced, 52.5 nCPM)
- CTSW: (cell type enhanced, 49.1 nCPM)
- CXCR4: (cell type enhanced, 438.7 nCPM)
- CYFIP2: (cell type enhanced, 272.7 nCPM)
- CYGB: (cell type enhanced, 44.9 nCPM)
- CYSLTR1: (cell type enhanced, 66.1 nCPM)
- CYSLTR2: (cell type enhanced, 18.6 nCPM)
- DAND5: (cell type enhanced, 5.9 nCPM)
- DENND1C: (cell type enhanced, 28.8 nCPM)
- DFFB: (cell type enhanced, 102.5 nCPM)
- DGKA: (cell type enhanced, 75.4 nCPM)
- DLEU7: (cell type enhanced, 39.0 nCPM)
- DNMT3B: (cell type enhanced, 18.6 nCPM)
- DNTT: (cell type enriched, 160.1 nCPM)
- DOCK2 (dedicator of cytokinesis 2): (cell type enhanced, 274.4 nCPM)
- DOCK8: (cell type enhanced, 605.6 nCPM)
- DPEP2: (cell type enhanced, 32.2 nCPM)
- DPPA4: (cell type enhanced, 52.5 nCPM)
- E2F5: (cell type enhanced, 60.1 nCPM)
- ELMO1: (cell type enhanced, 1196.7 nCPM)
- EMID1: (cell type enhanced, 57.6 nCPM)
- ENO3: (cell type enhanced, 65.2 nCPM)
- ENSG00000239395: (cell type enhanced, 1.7 nCPM)
- ENSG00000249141: (cell type enhanced, 17.8 nCPM)
- ENSG00000255432: (cell type enhanced, 4.2 nCPM)
- ENSG00000256825: (cell type enhanced, 14.4 nCPM)
- ENSG00000257390: (cell type enhanced, 6.8 nCPM)
- ENSG00000268133: (cell type enhanced, 3.4 nCPM)
- ENSG00000273217: (cell type enhanced, 5.9 nCPM)
- ENSG00000274944: (cell type enhanced, 1.7 nCPM)
- ENSG00000276302: (cell type enhanced, 3.4 nCPM)
- ENSG00000282988: (cell type enhanced, 64.4 nCPM)
- ENSG00000283761: (cell type enhanced, 3.4 nCPM)
- ENSG00000285304: (cell type enhanced, 1.7 nCPM)
- ENSG00000285868: (cell type enhanced, 54.2 nCPM)
- ENSG00000286221: (cell type enhanced, 17.8 nCPM)
- ENSG00000288000: (cell type enhanced, 77.9 nCPM)
- ENSG00000289809: (cell type enhanced, 249.8 nCPM)
- ERFL (ETS repressor factor like): (cell type enhanced, 5.9 nCPM)
- ERG: (cell type enhanced, 195.6 nCPM)
- ETV3L (ETS variant transcription factor 3 like): (cell type enhanced, 1.7 nCPM)
- ETV6: (cell type enhanced, 1200.1 nCPM)
- F2RL2: (cell type enhanced, 14.4 nCPM)
- FAM117A: (cell type enhanced, 169.4 nCPM)
- FAM241A: (cell type enhanced, 159.2 nCPM)
- FCMR: (cell type enhanced, 61.8 nCPM)
- FCRL4: (group enriched, 3.4 nCPM)
- FIRRM (FIGNL1 interacting regulator of recombination and mitosis): (cell type enhanced, 83.8 nCPM)
- FKBP5: (cell type enhanced, 1884.4 nCPM)
- FLI1: (cell type enhanced, 269.3 nCPM)
- FLT3: (cell type enhanced, 597.1 nCPM)
- FNBP1: (cell type enhanced, 672.5 nCPM)
- FRMD7: (cell type enhanced, 2.5 nCPM)
- GAB2: (cell type enhanced, 726.7 nCPM)
- GAL3ST2: (cell type enhanced, 3.4 nCPM)
- GAPT: (cell type enhanced, 32.2 nCPM)
- GIMAP2: (cell type enhanced, 48.3 nCPM)
- GIMD1: (cell type enhanced, 1.7 nCPM)
- GJB7: (cell type enhanced, 16.1 nCPM)
- GLIPR1: (cell type enhanced, 166.8 nCPM)
- GLYATL3: (cell type enhanced, 1.7 nCPM)
- GNRH1: (cell type enhanced, 11.0 nCPM)
- GOLGA8O: (cell type enhanced, 2.5 nCPM)
- GPC2: (cell type enhanced, 9.3 nCPM)
- GPR132: (cell type enhanced, 59.3 nCPM)
- GPR171: (cell type enhanced, 10.2 nCPM)
- GPR174: (cell type enhanced, 39.0 nCPM)
- GRAMD4: (cell type enhanced, 132.1 nCPM)
- GRAP: (cell type enhanced, 7.6 nCPM)
- GUCY1A1: (cell type enhanced, 219.4 nCPM)
- GYPE: (cell type enhanced, 23.7 nCPM)
- H1-3: (cell type enhanced, 199.9 nCPM)
- H2BC7: (cell type enhanced, 15.2 nCPM)
- H4C6: (cell type enhanced, 9.3 nCPM)
- HIVEP3: (cell type enhanced, 462.4 nCPM)
- HOXA9 (homeobox A9): (cell type enhanced, 22.0 nCPM)
- HSH2D: (cell type enhanced, 206.7 nCPM)
- HTR1F: (cell type enhanced, 342.2 nCPM)
- IFI44: (cell type enhanced, 54.2 nCPM)
- IFI44L: (cell type enhanced, 109.3 nCPM)
- IGLL1: (cell type enhanced, 116.0 nCPM)
- IGLON5: (cell type enhanced, 11.9 nCPM)
- IKZF1 (IKAROS family zinc finger 1): (cell type enhanced, 747.8 nCPM)
- IL12RB1: (cell type enhanced, 11.0 nCPM)
- IL21R: (cell type enhanced, 20.3 nCPM)
- IL26: (cell type enhanced, 3.4 nCPM)
- IL2RG: (cell type enhanced, 2.5 nCPM)
- IL9R: (cell type enhanced, 3.4 nCPM)
- ILDR2: (cell type enhanced, 60.1 nCPM)
- IQGAP2: (cell type enhanced, 1528.7 nCPM)
- IRF8 (interferon regulatory factor 8): (cell type enhanced, 107.6 nCPM)
- IRGM: (cell type enhanced, 44.0 nCPM)
- ITGA4: (cell type enhanced, 491.2 nCPM)
- ITGAL: (cell type enhanced, 99.9 nCPM)
- ITGB7: (cell type enhanced, 16.9 nCPM)
- JAK3: (cell type enhanced, 52.5 nCPM)
- KCNG2: (cell type enhanced, 64.4 nCPM)
- KCNK17: (cell type enhanced, 46.6 nCPM)
- KLHL13: (cell type enhanced, 172.8 nCPM)
- KLHL6: (cell type enhanced, 87.2 nCPM)
- KLRF2: (cell type enhanced, 4.2 nCPM)
- LAT2: (cell type enhanced, 95.7 nCPM)
- LCK: (cell type enhanced, 52.5 nCPM)
- LCT: (cell type enhanced, 5.1 nCPM)
- LDLRAD4: (cell type enhanced, 1652.4 nCPM)
- LEF1: (cell type enhanced, 347.2 nCPM)
- LIMD2: (cell type enhanced, 2.5 nCPM)
- LINGO3: (cell type enhanced, 61.0 nCPM)
- LPAR4: (cell type enhanced, 7.6 nCPM)
- LSP1: (cell type enhanced, 22.0 nCPM)
- LY75-CD302: (cell type enhanced, 7.6 nCPM)
- LZTFL1: (cell type enhanced, 141.4 nCPM)
- MALT1: (cell type enhanced, 419.2 nCPM)
- MAN1A1: (cell type enhanced, 637.7 nCPM)
- MAP4K1: (cell type enhanced, 15.2 nCPM)
- MBD3L3: (cell type enhanced, 2.5 nCPM)
- MLC1 (modulator of VRAC current 1): (cell type enhanced, 44.0 nCPM)
- MME: (cell type enhanced, 293.9 nCPM)
- MMP17: (cell type enhanced, 26.3 nCPM)
- MORC1: (cell type enhanced, 127.9 nCPM)
- MPL (MPL proto-oncogene, thrombopoietin receptor): (cell type enhanced, 10.2 nCPM)
- MYB (MYB proto-oncogene, transcription factor): (cell type enhanced, 90.6 nCPM)
- MYO1G: (cell type enhanced, 53.4 nCPM)
- N4BP2: (cell type enhanced, 197.3 nCPM)
- NCKAP1L: (cell type enhanced, 90.6 nCPM)
- NDST3: (cell type enhanced, 133.8 nCPM)
- NDUFAF6: (cell type enhanced, 338.8 nCPM)
- NEGR1: (cell type enhanced, 1311.1 nCPM)
- NEMP2: (cell type enhanced, 28.8 nCPM)
- NGB (neuroglobin): (cell type enhanced, 9.3 nCPM)
- NHLH1: (cell type enhanced, 1.7 nCPM)
- NLRC3: (cell type enhanced, 41.5 nCPM)
- NLRP8: (cell type enhanced, 1.7 nCPM)
- NPIPA9: (cell type enhanced, 1.7 nCPM)
- NREP (neuronal regeneration related protein): (cell type enhanced, 163.5 nCPM)
- NUTM2B: (cell type enhanced, 1.7 nCPM)
- OAS2: (cell type enhanced, 19.5 nCPM)
- OR1A1: (cell type enhanced, 2.5 nCPM)
- OR2B11: (group enriched, 1.7 nCPM)
- OR2L5: (cell type enhanced, 2.5 nCPM)
- OR2M4 (olfactory receptor family 2 subfamily M member 4): (cell type enhanced, 1.7 nCPM)
- OR2T8 (olfactory receptor family 2 subfamily T member 8): (cell type enhanced, 2.5 nCPM)
- OR9H1: (cell type enhanced, 2.5 nCPM)
- P2RX1: (cell type enhanced, 120.3 nCPM)
- P2RY8: (cell type enhanced, 218.5 nCPM)
- PARP15: (cell type enhanced, 27.1 nCPM)
- PARVG (parvin gamma): (cell type enhanced, 55.1 nCPM)
- PCBP3: (cell type enhanced, 418.4 nCPM)
- PDE7A: (cell type enhanced, 985.8 nCPM)
- PGBD1: (cell type enhanced, 35.6 nCPM)
- PIK3R6: (cell type enhanced, 27.9 nCPM)
- PIN4 (peptidylprolyl cis/trans isomerase, NIMA-interacting 4): (cell type enhanced, 421.8 nCPM)
- PPP1R16B: (cell type enhanced, 448.0 nCPM)
- PRAM1: (cell type enhanced, 55.1 nCPM)
- PRCD: (cell type enhanced, 26.3 nCPM)
- PRDM14: (group enriched, 3.4 nCPM)
- PRKCB: (cell type enhanced, 890.1 nCPM)
- PRKCQ: (cell type enhanced, 154.1 nCPM)
- PROX2: (cell type enhanced, 8.5 nCPM)
- PRR5-ARHGAP8 (PRR5-ARHGAP8 readthrough): (cell type enhanced, 11.9 nCPM)
- PRSS57: (cell type enhanced, 60.1 nCPM)
- PTPN22: (cell type enhanced, 247.3 nCPM)
- PTPN7: (cell type enhanced, 45.7 nCPM)
- RAB37: (cell type enhanced, 77.9 nCPM)
- RAP1GAP2: (cell type enhanced, 446.3 nCPM)
- RASAL3: (cell type enhanced, 33.9 nCPM)
- RBM27-POU4F3: (cell type enhanced, 26.3 nCPM)
- RCBTB2: (cell type enhanced, 163.5 nCPM)
- RCSD1: (cell type enhanced, 482.8 nCPM)
- REELD1: (cell type enhanced, 1.7 nCPM)
- RFTN1: (cell type enhanced, 177.0 nCPM)
- RFX8: (cell type enhanced, 43.2 nCPM)
- RGPD3: (cell type enhanced, 9.3 nCPM)
- RHNO1: (cell type enhanced, 1.7 nCPM)
- RHOH: (cell type enhanced, 379.4 nCPM)
- RNASEH2B: (cell type enhanced, 269.3 nCPM)
- RNF220: (cell type enhanced, 929.9 nCPM)
- RUNX2: (cell type enhanced, 695.3 nCPM)
- RUNX3: (cell type enhanced, 107.6 nCPM)
- S100Z: (cell type enhanced, 197.3 nCPM)
- S1PR1 (sphingosine-1-phosphate receptor 1): (cell type enhanced, 20.3 nCPM)
- SASH3: (cell type enhanced, 88.1 nCPM)
- SATB1: (cell type enhanced, 393.0 nCPM)
- SCAI: (cell type enhanced, 271.9 nCPM)
- SCML4: (cell type enhanced, 256.6 nCPM)
- SCN3A (sodium voltage-gated channel alpha subunit 3): (cell type enhanced, 505.6 nCPM)
- SDK2: (cell type enhanced, 103.3 nCPM)
- SEPTIN6: (cell type enhanced, 521.7 nCPM)
- SH2D1A: (cell type enhanced, 3.4 nCPM)
- SH2D3C: (cell type enhanced, 90.6 nCPM)
- SIDT1 (SID1 transmembrane family member 1): (cell type enhanced, 138.9 nCPM)
- SLA2: (cell type enhanced, 45.7 nCPM)
- SLC10A1: (cell type enhanced, 64.4 nCPM)
- SLC1A4 (solute carrier family 1 member 4): (cell type enhanced, 110.9 nCPM)
- SLC22A16: (cell type enhanced, 22.0 nCPM)
- SLC23A1: (cell type enhanced, 8.5 nCPM)
- SLC35D1: (cell type enhanced, 169.4 nCPM)
- SMCO2 (single-pass membrane protein with coiled-coil domains 2): (cell type enhanced, 6.8 nCPM)
- SMURF2: (cell type enhanced, 445.5 nCPM)
- SNX32: (cell type enhanced, 84.7 nCPM)
- SOAT2: (cell type enhanced, 4.2 nCPM)
- SOX4: (cell type enhanced, 778.3 nCPM)
- SP7: (cell type enhanced, 1.7 nCPM)
- SPDYE12: (cell type enhanced, 8.5 nCPM)
- SPN: (cell type enhanced, 4.2 nCPM)
- SPNS3 (SPNS lysolipid transporter 3, sphingosine-1-phosphate (putative)): (cell type enhanced, 133.8 nCPM)
- SPON1: (cell type enhanced, 360.8 nCPM)
- SPON2: (cell type enhanced, 213.4 nCPM)
- SPTLC3: (cell type enhanced, 127.0 nCPM)
- SSBP2: (cell type enhanced, 2186.0 nCPM)
- ST8SIA4: (cell type enhanced, 171.1 nCPM)
- STARD9: (cell type enhanced, 127.0 nCPM)
- STAT4: (cell type enhanced, 493.8 nCPM)
- STK17B: (cell type enhanced, 653.8 nCPM)
- STK26: (cell type enhanced, 101.6 nCPM)
- STK32B: (cell type enhanced, 192.3 nCPM)
- SYTL3: (cell type enhanced, 979.1 nCPM)
- TAMALIN: (cell type enhanced, 96.6 nCPM)
- TARP: (cell type enhanced, 23.7 nCPM)
- TARS3: (cell type enhanced, 238.8 nCPM)
- TASL: (cell type enhanced, 36.4 nCPM)
- TASP1: (cell type enriched, 1666.8 nCPM)
- TBCD: (cell type enhanced, 240.5 nCPM)
- TCF7: (cell type enhanced, 146.5 nCPM)
- TEC: (cell type enhanced, 160.1 nCPM)
- TESPA1 (thymocyte expressed, positive selection associated 1): (cell type enhanced, 75.4 nCPM)
- TGIF2-RAB5IF: (cell type enhanced, 29.6 nCPM)
- TMC8: (cell type enhanced, 68.6 nCPM)
- TMEM131L: (cell type enhanced, 328.6 nCPM)
- TMEM156: (cell type enhanced, 100.8 nCPM)
- TMEM200A: (cell type enhanced, 30.5 nCPM)
- TMEM278: (cell type enhanced, 1.7 nCPM)
- TMEM42: (cell type enhanced, 1.7 nCPM)
- TMSB15B (thymosin beta 15B): (cell type enhanced, 6.8 nCPM)
- TNFRSF18: (cell type enhanced, 94.0 nCPM)
- TNFRSF4: (cell type enhanced, 31.3 nCPM)
- TNFSF8: (cell type enhanced, 85.5 nCPM)
- TOX (thymocyte selection associated high mobility group box): (cell type enhanced, 779.2 nCPM)
- TOX2: (cell type enhanced, 71.1 nCPM)
- TP53INP1: (cell type enhanced, 283.7 nCPM)
- TRABD2A: (cell type enhanced, 132.1 nCPM)
- TRAF3IP3: (cell type enhanced, 116.0 nCPM)
- TRAF5 (TNF receptor associated factor 5): (cell type enhanced, 122.0 nCPM)
- TRAT1: (cell type enhanced, 52.5 nCPM)
- TRBC2: (cell type enhanced, 33.9 nCPM)
- TRBV28: (cell type enhanced, 1.7 nCPM)
- TRDC: (cell type enhanced, 168.5 nCPM)
- TRDV2: (cell type enriched, 2.5 nCPM)
- TRGC1: (cell type enhanced, 5.1 nCPM)
- TRGC2: (cell type enhanced, 29.6 nCPM)
- TRGV5: (cell type enhanced, 1.7 nCPM)
- TRGV9: (cell type enhanced, 5.9 nCPM)
- TRIM24: (cell type enhanced, 277.8 nCPM)
- TRIM71 (tripartite motif containing 71): (cell type enhanced, 20.3 nCPM)
- TTC24: (cell type enhanced, 14.4 nCPM)
- TXK: (cell type enhanced, 468.4 nCPM)
- UBASH3A: (cell type enhanced, 5.1 nCPM)
- UBASH3B: (cell type enhanced, 816.5 nCPM)
- UCP1: (cell type enhanced, 2.5 nCPM)
- UGT3A2: (cell type enhanced, 7.6 nCPM)
- UHRF1: (cell type enhanced, 26.3 nCPM)
- UMODL1: (cell type enriched, 78.8 nCPM)
- VAV1: (cell type enhanced, 113.5 nCPM)
- VAV3: (cell type enhanced, 875.7 nCPM)
- VPREB1: (cell type enriched, 61.0 nCPM)
- XG: (cell type enhanced, 160.1 nCPM)
- ZAP70: (cell type enhanced, 40.7 nCPM)
- ZFP69B: (cell type enhanced, 6.8 nCPM)
- ZNF551: (group enriched, 1.7 nCPM)
